Organism: Mus musculus
Source: miEAA, miRWalk GO mature

microRNAs (5):
mmu-miR-34b-5p, mmu-miR-301b-3p, mmu-miR-541-5p, mmu-miR-24-3p, mmu-miR-9-5p

microRNA set: GO0005779 integral to peroxisomal membrane
